GO term: GTP 3',8'-cyclase activity
Species: Danio rerio
Database: Gene Ontology annotations
Description: Catalysis of the reaction: GTP=(8S)-3',8-cyclo-7,8-dihydroguanosine 5'-triphosphate.
Identifier: GO:0061798
Parent terms: is a carbon-carbon lyase activity
Aspect: molecular function
Evidence codes: IBA biological aspect of ancestor; IEA electronic annotation

Genes annotated directly (1):
- mocs1 (molybdenum cofactor synthesis 1): enables, IEA; IBA
